TG(22:2(13Z,16Z)/24:1(15Z)/22:6(4Z,7Z,10Z,13Z,16Z,19Z))
Homo sapiens, Harmonizome dataset HMDB Metabolites of Enzymes

Link: http://www.hmdb.ca/metabolites/HMDB54489
Set type: metabolite
Association: protein-metabolite associations by manual literature curation
Measurement: association by literature curation

Genes (34):
APOA1, APOA4, APOA5, APOB, APOC3, APOE, CD36, CEL, CES1, CETP, CPT1A, CPT1B, CPT2, DGAT1, DGAT2, LIPA, LIPC, LIPE, LIPF, LIPG, LPL, MGLL, MOGAT1, MOGAT2, MOGAT3,
MTTP, P4HB, PLB1, PNLIP, PNLIPRP1, PNLIPRP2, PNPLA3, PNPLA4, SLC27A1
